Organism: Macaca mulatta
Source: Gene Ontology annotations
Aspect: biological process
Evidence codes: IBA biological aspect of ancestor; IEA electronic annotation; ISS sequence or structural similarity

Genes annotated directly (5):
- LOC100427967 (galectin-9): involved in, IBA
- LOC106993942 (galectin-9B): involved in, IBA
- GAS6 (growth arrest specific 6): involved in, IEA; ISS
- LILRB1 (leukocyte immunoglobulin like receptor B1): involved in, ISS
- drb1: involved in, ISS

Genes annotated directly: involved in, IEA (16):
- VSIR (V-set immunoregulatory receptor)
- IL33R (interleukin 33 receptor)
- ZC3H12A (zinc finger CCCH-type containing 12A)
- C1QBP (complement C1q binding protein)
- RARA (retinoic acid receptor alpha)
- PRNP (prion protein)
- HAVCR2 (hepatitis A virus cellular receptor 2)
- IL33 (interleukin 33)
- CD274 (CD274 molecule)
- PDCD1LG2 (programmed cell death 1 ligand 2)
- LAPTM5 (lysosomal protein transmembrane 5)
- NR1H4 (nuclear receptor subfamily 1 group H member 4)
- FOXP3 (forkhead box P3)
- IL36RN (interleukin 36 receptor antagonist)
- TLR4 (toll like receptor 4)
- AXL (AXL receptor tyrosine kinase)

GO term: negative regulation of type II interferon production
Any process that stops, prevents, or reduces the frequency, rate, or extent of interferon-gamma production. Interferon-gamma is also known as type II interferon.
Identifier: GO:0032689
Synonyms: down regulation of interferon-gamma production; down-regulation of interferon-gamma production; downregulation of interferon-gamma production; negative regulation of interferon-gamma production
Parent terms: is a negative regulation of cytokine production; is a regulation of type II interferon production
Regulates: negatively regulates type II interferon production
